# GOBP_INTRACELLULAR_GLUCOSE_HOMEOSTASIS

Organism: Homo sapiens
Source: MSigDB 2026.2.Hs, GO biological process

intracellular glucose homeostasis

Members (161):
NPTX1, C2CD2L, PPP3CB, SLC39A14, PTPRN2, CARTPT, MIR320C2, CGA, ZBED6, MIR320C1, PIK3R1, SLC12A7, SELENOT, RAB11FIP5, MIR320B1, ERN1, CMA1, USF1, PAX2, SMAD4, ATF2, ZNF236, MIR15A, CACNG4, NADK,
PPARD, ADCY8, GCLC, PIH1D1, GHRL, UCP2, ZBTB20, KLF7, MIR320D2, MIR320E, ENDOG, CAMP, SIRT1, PIM3, CYBA, MIRLET7G, OPRK1, RFX6, GCLM, RPTOR, OSBP, AGER, MIR320B2, LIN28A, TRPM4,
FOXO1, SMARCB1, FSHR, SLC2A2, CDK16, STX4, FOXK1, COL1A1, STXBP4, FOXA3, SLC29A1, HK2, RAC1, BAIAP3, FOXA2, GCG, GNAS, PRKAA2, MIR320A, TRA2B, SMARCA4, ABCC8, GCK, OGT, FOXK2,
FIS1, GPX1, HNF1A, CPT1A, GATA4, MRGPRE, NGFR, MIR320D1, GPRC6A, PDX1, KAT5, UNC13B, MIR16-1, EPHA5, NR1H4, GPLD1, TRPM5, PCK1, PCK2, USF2, HIF1A, KCNB1, HK3, LRRC8A, CLTRN,
OR5V1, NMU, NR1D1, OXCT1, SRF, GAS6, GPER1, SYBU, XBP1, PIK3R2, CASR, PDE8B, RAB11B, IGF1R, DYNLL1, MIR146A, HLA-DRB1, NUCKS1, TGFB1, CACNA2D1, GHRHR, SLC9B2, SMAD3, PTPRN, NKX6-1,
LRRC8D, TUNAR, FSHB, RAB11FIP2, JAGN1, PRKN, KCNK16, MLXIPL, MIR103A1, ARRB1, ADRA2A, PRKAA1, RACK1, HK1, ABCA12, EFNA5, MIR337, NPPA, HKDC1, ADCY5, PPARGC1A, BRSK2, FOXO3, IRS2, TREM2,
GCKR, PLA2G6, NCF1, PRKACA, CYP7A1, TRPA1, SOX4, GLCCI1, SRI, ALDOA, SERPINF1

Exact source: GO:0001678
